metathoracic tarsal bristle
Drosophila melanogaster, FlyBase phenotype annotations (phenotypic class, or the anatomical structure affected)

A bristle of the tarsal segment of the adult metathoracic leg.

Identifier: FBbt:01004450
Parent terms: is a microchaeta; is a metathoracic leg mechanosensory bristle; part of metathoracic tarsal segment
Child terms with annotated genes: metathoracic tarsal bristle longitudinal row (1)

Genes whose perturbation gives this phenotype (2):
- Gug (Grunge): Gug<35> (somatic clone) PMID:11874908
- Ubx (Ultrabithorax): Ubx<1> (ectopic, somatic clone) PMID:12679108

Further genes annotated to more specific terms (1):
- dachs (dachs)
